Gene list: SEVERE INFLUENZA A (H1N1) INFECTION
Species: Homo sapiens
Database: Enrichr library GWAS Catalog 2025
Set type: genes mapped to variants associated with a trait
Resource: https://www.ebi.ac.uk/gwas

Genes (42):
- AHR (aryl hydrocarbon receptor)
- APLP1 (amyloid beta precursor like protein 1)
- ARPP21 (cAMP regulated phosphoprotein 21)
- B4GALT1 (beta-1,4-galactosyltransferase 1)
- BUD13 (BUD13 spliceosome associated protein)
- CCNG1 (cyclin G1)
- CFAP74 (cilia and flagella associated protein 74)
- CLEC4F (C-type lectin domain family 4 member F)
- CSMD3 (CUB and Sushi multiple domains 3)
- DDX18 (DEAD-box helicase 18)
- DPP10 (dipeptidyl peptidase like 10)
- DRAP1 (DR1 associated protein 1)
- ENPP6 (ectonucleotide pyrophosphatase/phosphodiesterase 6)
- FANCM (FA complementation group M)
- FGF12 (fibroblast growth factor 12)
- GABRG2 (gamma-aminobutyric acid type A receptor subunit gamma2)
- GIPC2 (GIPC PDZ domain containing family member 2)
- GTF2IRD1 (GTF2I repeat domain containing 1)
- IGSF11 (immunoglobulin superfamily member 11)
- KIF15 (kinesin family member 15)
- LRP1B (LDL receptor related protein 1B)
- LZTS1 (leucine zipper tumor suppressor 1)
- MAN1C1 (mannosidase alpha class 1C member 1)
- MITF (melanocyte inducing transcription factor)
- MUC21 (mucin 21, cell surface associated)
- MUC22 (mucin 22)
- NEUROD4 (neuronal differentiation 4)
- NUMA1 (nuclear mitotic apparatus protein 1)
- OR9K2 (olfactory receptor family 9 subfamily K member 2)
- PDCD6IP (programmed cell death 6 interacting protein)
- PIP4K2A (phosphatidylinositol-5-phosphate 4-kinase type 2 alpha)
- RIC8B (RIC8 guanine nucleotide exchange factor B)
- RPL10L (ribosomal protein L10 like)
- SERHL2 (serine hydrolase like 2)
- SLITRK4 (SLIT and NTRK like family member 4)
- SNX13 (sorting nexin 13)
- SPINK4 (serine peptidase inhibitor Kazal type 4)
- SPRED2 (sprouty related EVH1 domain containing 2)
- TBC1D2 (TBC1 domain family member 2)
- TMPRSS11F (transmembrane serine protease 11F)
- TRPS1 (transcriptional repressor GATA binding 1)
- TSGA10IP (testis specific 10 interacting protein)
